Scheuermann's disease
Mus musculus, Alliance of Genome Resources disease annotations

An osteochondrosis that results in abnormal bone growth and curvature located in thoracic vertebral column.

Identifier: DOID:13300
Synonyms: adolescent kyphoses; Adolescent Kyphosis; juvenile kyphoses; Juvenile Kyphosis; juvenile osteochondritis of the spine; juvenile osteochondrosis of Scheurermann
Parent terms: is a kyphosis; is a Spinal Osteochondrosis
Evidence codes: TAS traceable author statement

Associated genes (2):
- Clec3b (C-type lectin domain family 3, member b): implicated, TAS (Clec3b<tm1Umw>) PMID:11604516
- Nfix (nuclear factor I/X): implicated, TAS (Nfix<tm1Aes>) PMID:17353270
